Gene set: PMC9220854-jciinsight-7-153045-s290.xlsx-Lgr5 Stem cells-Yan2017-ISC-Lgr5-Cre Pos UP
Species: Homo sapiens
Database: Enrichr library Rummagene signatures
Study: PMC9220854
Set type: gene sets mined from supplementary tables of open-access papers
Resource: https://rummagene.com/

Labelled up (1128):
AAAS, AATF, ABCC1, ABCE1, ABHD14A, ACOT1, ACOT2, ACP3, ACSM3, ACSS1, ACSS2, ACTN1, ADGRF1, ADGRG1, ADGRL1, ADGRL2, ADI1, ADORA1, ADPGK, ADRA2A, ADSL, AFAP1, AFAP1L1, AGBL5, AGO1,
AGPAT4, ALDH1B1, ALDH5A1, ALG8, ALMS1, AMD1, AMER1, AMIGO1, AMOT, AMOTL1, AMPD2, AMPH, AMZ2, ANAPC5, ANGPT2, ANGPT4, ANKLE1, ANKRD13B, ANKRD26, ANP32A, ANP32B, ANP32CP, AQP1, AQP4, ARHGAP11A,
ARHGAP35, ARHGAP39, ARHGAP8, ARHGEF10L, ARHGEF12, ARHGEF28, ARID5B, ARL4C, ARMC10, ARSB, ASCL2, ASNS, ASPM, ASS1, ATAD2, ATAD5, ATIC, ATM, ATOH8, ATP11A, ATXN7L1, AURKA, AURKB, AUTS2, AXIN2,
B3GALNT2, BARD1, BBS1, BBS9, BBX, BCKDHB, BCL11A, BCL11B, BCL2, BCL7A, BCOR, BEND3, BEX3, BHLHA15, BLTP3A, BMP7, BOC, BORA, BRCA1, BRCA2, BUB1B, BZW2, C1QBP, CACHD1, CAD,
CAMSAP1, CAP2, CARD10, CARD11, CBS, CBX3, CBX5, CBX7, CC2D2A, CCBE1, CCDC3, CCDC34, CCDC57, CCDC86, CCHCR1, CCL28, CCN1, CCNA2, CCNB1, CCNB2, CCND1, CCND2, CCNE1, CCNF, CCT2,
CCT3, CCT4, CCT5, CCT6A, CD24, CD276, CD320, CD44, CD81, CD99L2, CDCA2, CDCA7, CDCA7L, CDH24, CDK1, CDK19, CDK2, CDK4, CDK5RAP2, CDK6, CDO1, CDT1, CEBPZ, CELSR1, CELSR2,
CENPE, CENPF, CENPN, CENPT, CEP128, CEP192, CEP68, CEP78, CERS4, CETN3, CGNL1, CHAF1A, CHAF1B, CHEK2, CHRM3, CHST11, CHST15, CHST2, CIT, CITED4, CKAP2, CKAP2L, CLCA1, CLCA2, CLCA4,
CLDN2, CLIC6, CLN6, CLPS, CNBP, CNN3, CNNM1, CNNM3, CNTRL, CNTROB, COQ8A, COTL1, CPS1, CPSF3, CREG1, CROCC, CRTC1, CSAD, CSNK1E, CSRP1, CSRP2, CTC1, CTNNAL1, CTPS1, CTTNBP2,
CUL9, CYP2E1, CYRIA, DACH1, DAGLA, DCAF4, DCAF4L1, DCAF4L2, DCK, DCTD, DCTPP1, DDIT4, DDX10, DDX11, DDX11L8, DDX12P, DDX18, DDX19A, DDX21, DDX27, DDX39B, DDX51, DEFA5, DEK, DENND4B,
DEPTOR, DGCR8, DGKG, DHODH, DMD, DMPK, DMWD, DNA2, DNAJC18, DNAJC9, DNMT1, DOCK11, DPYSL5, DSN1, DTL, DTX4, DUSP7, DVL2, DYNC2I2, DYRK3, E2F1, E2F7, E2F8, ECD, ECT2,
EEF1A1, EEF1A1P5, EEF1B2, EEF1D, EEF1G, EFNA3, EFNA4, EGR2, EGR3, EHF, EIF3B, EIF3E, EIF3F, EIF3H, EIF3I, EIF3L, EIF3M, EIF4A1, EIF4B, ELAC2, ELK1, ELOVL5, EMC8, ENGASE, EPHA4,
EPHB2, EPHB3, EPHB4, EPN3, ERCC2, ERFE, ERGIC1, ERI1, ESAM, ESF1, ESPL1, ESRRG, ETV6, EXO1, EXOSC1, EXOSC5, FADS1, FADS2, FADS3, FAM120C, FAM149A, FAM171A1, FAM222A, FAM53C, FANCA,
FAR2, FARP1, FARSB, FASN, FBF1, FBL, FBXO21, FBXO31, FEN1, FERMT1, FGD1, FGF1, FGFBP1, FGFR4, FGFRL1, FHOD1, FILIP1L, FKBP4, FLNA, FNDC3B, FOXA2, FOXP4, FPGS, FRMD4A, FRMD4B,
FSTL1, FTSJ3, FUBP1, FUNDC2, FUS, FZD2, FZD7, FZD9, G3BP1, G6PC3, GAR1, GART, GAS6, GEMIN4, GEMIN5, GET1, GGA2, GIGYF1, GIMAP5, GLUL, GM2A, GNL2, GNL3, GNPAT, GPATCH4,
GPER1, GRAMD1A, GREB1, GRHL2, GRIK5, GRK3, GRWD1, GTF2I, GTF2IRD2, GTF2IRD2B, GTSE1, H2AC12, H2AC4, H2AC8, H2AX, H2AZ1, H3C13, H3C14, H3C15, HABP2, HACD1, HAUS4, HAUS5, HDGF, HEATR1,
HEATR3, HES1, HGH1, HIRIP3, HK2, HMGA1, HMGA2, HMGB1, HMGB2, HMGB3, HMGCS2, HMGN1, HMGN2, HNRNPA0, HNRNPA1, HNRNPA1L2, HNRNPA1L3, HNRNPL, HNRNPR, HNRNPU, HSF1, HSP90AA1, HSP90AA4P, HSP90AB1, HSP90AB3P,
HSPD1, HSPE1, HSPG2, HTR4, HUNK, HUS1, IARS1, IER5L, IFFO2, IFITM2, IFITM3, IFT122, IGF1R, IGFBP4, IGSF11, IGSF8, IGSF9B, ILF2, ILF3, IMPA2, IMPDH1, IMPDH2, INCENP, INTS7, INTS9,
IPO4, IPO5, IPO7, IPO9, IQCE, IQGAP3, IQSEC1, IRF2BP2, ISG20L2, ISYNA1, ITLN1, ITLN2, ITPRIPL1, IVD, IVNS1ABP, JADE2, JAML, JMJD7, KANSL2, KAT2A, KCNE3, KCNN4, KCNQ1, KCTD15, KHSRP,
KIF11, KIF12, KIF15, KIF18A, KIF18B, KIF23, KIF24, KIF26B, KIZ, KLHL17, KLHL21, KLHL23, KLHL42, KLHL8, KNSTRN, KNTC1, LAMA5, LAMB2, LAMC1, LARGE2, LAS1L, LBH, LBR, LCP1, LDB1,
LDLRAD3, LFNG, LGALS12, LGR5, LHPP, LIG1, LIMK2, LIPT2, LMNB1, LONP1, LRIG1, LRP4, LSM7, LYAR, LYRM9, LZTS3, MAD2L1, MAGED1, MAML2, MAML3, MAN2A2, MANSC1, MAP1S, MAP2K6, MARCKS,
MARVELD1, MASTL, MAT2A, MAZ, MBD3, MBNL3, MBP, MCC, MCM10, MCM2, MCM3, MCM4, MCM5, MCM6, MCM7, MCPH1, MDC1, MDN1, MECOM, MELK, METAP2, METTL1, METTL13, MEX3A, MEX3D,
MFGE8, MGME1, MIF, MIS18BP1, MKI67, MLH3, MLLT1, MLXIP, MMACHC, MMP14, MMP7, MMS22L, MNX1, MPP3, MPZL1, MRE11, MREG, MRI1, MRTO4, MSH2, MSH6, MSI1, MTA1, MTHFD1, MVB12B,
MYB, MYBBP1A, MYBL2, MYCBP2, MYCL, MYCLP1, MYO1B, NAA11, NAA25, NAA40, NAA50, NACA, NAF1, NAP1L1, NAPEPLD, NAT10, NAV1, NBEAL2, NCAPD2, NCAPG2, NCAPH, NCBP1, NDC1, NDE1, NEDD4,
NEK4, NFATC2, NFIA, NFIB, NFIC, NFIX, NFYA, NHP2, NHS, NINL, NIPSNAP1, NKD1, NKRF, NLE1, NME1, NMRAL1, NOA1, NOB1, NOC3L, NOC4L, NOD1, NOL6, NOL8, NOL9, NOLC1,
NONO, NOP10, NOP14, NOP16, NOP2, NOP53, NOP56, NOP58, NOTCH1, NOTCH2, NPAT, NPM1, NR2E3, NR4A1, NRM, NRN1, NSUN2, NT5C3B, NTMT1, NUCKS1, NUCLEOLIN, NUF2, NUP133, NUP155, NUP188,
NUP210, NUP214, NUP85, NUP93, NUSAP1, NUTF2, OAT, OLFM4, P2RY6, PA2G4, PABPC1, PABPC3, PABPC4, PACS1, PAICS, PALB2, PARP1, PARVA, PASK, PATZ1, PAXIP1, PBX1, PBX3, PCCA, PCDH8,
PCGF6, PCK2, PCNA, PCYOX1L, PDCD4, PDS5B, PELI2, PELP1, PFAS, PGC, PGM2L1, PHC1, PHF20, PHF21B, PHGDH, PHLDB2, PHLPP1, PIDD1, PIEZO1, PIF1, PIK3AP1, PIK3IP1, PIK3R1, PIP4K2B, PITPNM2,
PITRM1, PITX1, PKDCC, PKP1, PLA2G2A, PLA2G4A, PLA2G5, PLCD3, PLCE1, PLCH2, PLEKHB1, PLK1, PLP2, PLS3, PLXNA1, PLXNA3, PLXNB1, PMS1, PMS2, PNLIPRP2, POGK, POGLUT1, POLA1, POLA2, POLD1,
POLD2, POLD3, POLE, POLQ, POLR1A, POLR1B, POLR1G, POMT1, POP1, PPAN, PPAN-P2RY11, PPAT, PPIA, PPID, PPIE, PPIF, PPM1F, PPP1R14B, PPP1R26, PPP1R8, PPP1R9A, PPRC1, PRC1, PRDX4, PRELP,
PRIM1, PRIM2, PRKD3, PRMT1, PRMT5, PRMT7, PROB1, PROM1, PROSER2, PRPF19, PRPF4, PRPS2, PRR11, PRR12, PRRC2B, PRSS23, PRSS8, PSAT1, PSIP1, PSMG2, PSRC1, PTCD3, PTCH1, PTK7, PTMA,
PTPRM, PTPRS, PUS7, PXYLP1, QSER1, QSOX2, QTRT1, RACGAP1, RACK1, RAD18, RAD50, RAD51, RAN, RANBP1, RANGAP1, RANGRF, RASA3, RASSF4, RASSF5, RBBP4, RBBP7, RBBP8NL, RBM19, RBM3, RBM38,
RBMX, RCC1, RCC2, RCL1, REPIN1, REPS1, RFC1, RFC2, RGCC, RGMB, RGS12, RHBDF1, RIF1, RIPOR1, RIPOR2, RNASE1, RNASEH2A, RNF122, RNF149, RNF157, RNF169, RNF38, RNF43, ROR2, RP9,
RPA1, RPA2, RPL10A, RPL11, RPL12, RPL13, RPL13A, RPL14, RPL15, RPL17, RPL18, RPL18A, RPL19, RPL21, RPL22, RPL23, RPL23A, RPL24, RPL26, RPL26L1, RPL27, RPL27A, RPL28, RPL29, RPL3,
RPL30, RPL31, RPL32, RPL35A, RPL36, RPL36A, RPL37, RPL37A, RPL37AP8, RPL39, RPL4, RPL5, RPL6, RPL7, RPL7A, RPL7L1, RPL8, RPL9, RPLP0, RPLP0P6, RPLP1, RPLP2, RPP38, RPS10, RPS11,
RPS12, RPS13, RPS14, RPS15, RPS15A, RPS16, RPS17, RPS18, RPS19, RPS2, RPS20, RPS21, RPS23, RPS24, RPS25, RPS26, RPS26P11, RPS27, RPS27A, RPS28, RPS29, RPS3, RPS4X, RPS5, RPS6,
RPS7, RPS8, RPS9, RPSA, RPSA2, RPUSD2, RRM1, RRP12, RRP1B, RRS1, RSL1D1, RUVBL2, SAAL1, SCMH1, SCML4, SCN2B, SDC4, SEMA4C, SEMA4D, SEMA5A, SENP1, SERBP1, SESN3, SET, SETSIP,
SF3A3, SF3B3, SFRP5, SGF29, SH3BP4, SH3PXD2B, SHISA2, SHISA7, SHMT1, SHMT2, SIGMAR1, SINHCAF, SIX5, SKA3, SLAIN1, SLC12A2, SLC16A11, SLC16A12, SLC16A13, SLC1A2, SLC1A3, SLC1A4, SLC1A5, SLC25A23, SLC27A1,
SLC29A1, SLC29A2, SLC38A1, SLC38A4, SLC41A1, SLC44A2, SLC75A1, SLC7A1, SLC7A2, SLC7A5, SLC7A6, SLC9A5, SLCO3A1, SMARCA2, SMARCB1, SMARCC1, SMARCD2, SMC4, SMO, SMOC2, SMPD4, SMYD2, SMYD5, SNAPC4, SNRPB,
SNRPD2, SNRPF, SNU13, SOAT1, SORBS2, SORCS2, SOX12, SOX4, SOX9, SPAG5, SPATA13, SPATS2, SRL, SRM, SRSF6, SSBP3, SSRP1, ST3GAL3, ST6GALNAC2, STARD5, STEAP3, STIL, STING1, STK39, STMN1,
STRADA, SUMO2, SUN2, SUV39H1, SWAP70, SYDE2, SYN3, SYNGR1, SYPL1, TACC1, TAGAP, TAMALIN, TBC1D19, TBC1D4, TBC1D9, TCAF1, TCF19, TCF3, TCF7, TCOF1, TCP1, TDP1, TEAD1, TEAD2, TENT5C,
TET1, TFAP4, TFB2M, TFDP1, TFDP3, TFRC, TGIF1, TGIF2, THADA, THAP12, THBS1, THOC3, THOP1, THUMPD1, TIAM1, TICRR, TIMELESS, TIMP3, TIPE1, TK1, TMA16, TMED6, TMEM109, TMEM132A, TMEM201,
TMEM209, TMEM39B, TMEM63A, TMEM8B, TMEM9, TMPO, TNFRSF19, TNS3, TOP2A, TOPBP1, TOX, TOX3, TP53, TPTEP2-CSNK1E, TPX2, TRAIP, TRAP1, TRIM24, TRIM27, TRIM28, TRIM37, TRIM44, TRIP6, TRMT1, TRMT2A,
TROAP, TSLIG3B, TSPYL2, TSR2, TTC21B, TTC27, TUBA1B, TUBB, TUBB2B, TUBGCP2, TWNK, TXLNA, TXNL4A, TXNRD3, UBA2, UBA52, UBALD1, UBAP2, UBE2C, UBE3D, UCK2, UHRF1, UNG, URB1, URI1,
USP1, USP11, USP31, USP36, USP49, UTP14A, UTP14C, UTP15, UTP20, UTP25, UTP4, VANGL2, VARS1, VARS2, VGLL4, VSIG2, VWA2, WDHD1, WDR3, WDR36, WDR43, WDR46, WDR62, WDR77, WDR91,
WEE1, WHRN, WNK2, WNK4, WWTR1, XPO5, XRCC6, XTBD1, XYLB, YBX3, YEATS2, ZAN, ZBED3, ZBTB12, ZBTB16, ZBTB38, ZC3H7B, ZDHHC1, ZDHHC8, ZFHX3, ZFP36L2, ZFP64, ZMYM3, ZMYND19, ZNF496,
ZNRD2, ZNRF3, ZWILCH
